Relations of Homo sapiens UMOD in MSigDB transcription factor motif sets, through Pathway Commons

UMOD has its expression controlled by FOXO4; RUNX2; ZEB1.